# PMC2148057__F8

Organism: Homo sapiens
Source: Harmonizome dataset PFOCR Pathway Figure Associations 2023
Set type: pathway

Proteosomal degradation pathway (Pathway Figure Optical Character Recognition, )

Genes (8):
HLA-A, HLA-C, HLA-G, NEDD4, PSMD12, PSMD3, PSME3, PSME4

Study: PMC2148057
Link: https://pfocr.wikipathways.org/figures/PMC2148057__F8.html
